Disease: autosomal recessive spinocerebellar ataxia 4
Species: Rattus norvegicus
Database: Rat Genome Database disease ontology annotations
Description: An autosomal recessive cerebellar ataxia characterized by ataxic gait with spasticity, hyperreflexia of the lower limbs, and mitochondrial defects that has material basis in homozygous or compound heterozygous mutation in the VPS13D gene on chromosome 1p36.22-p36.21.
Identifier: DOID:0111611
Synonyms: autosomal recessive cerebellar ataxia-saccadic intrusion syndrome; SCA24; SCAR4; SCASI; spinocerebellar ataxia 24; spinocerebellar ataxia with saccadic intrusions
Parent terms: is a autosomal recessive cerebellar ataxia
Evidence codes: ISO sequence orthology

Genes annotated directly (1):
- Vps13d (vacuolar protein sorting 13 homolog D): ISO from CTD; ISO from OMIM; ISO from ClinVar PMID:17576681
